GO term: epithelial tube branching involved in lung morphogenesis
Species: Mus musculus
Database: Gene Ontology annotations
Description: The process in which a highly ordered sequence of patterning events generates the branched epithelial tubes of the lung, consisting of reiterated combinations of bud outgrowth, elongation, and dichotomous subdivision of terminal units.
Identifier: GO:0060441
Synonyms: lung branching morphogenesis
Parent terms: is a branching morphogenesis of an epithelial tube; part of lung morphogenesis
Child terms with annotated genes: primary lung bud formation (2); bud outgrowth involved in lung branching (4); dichotomous subdivision of terminal units involved in lung branching (3); bud elongation involved in lung branching (7); lateral sprouting involved in lung morphogenesis (2); bud dilation involved in lung branching (1)
Aspect: biological process
Evidence codes: IDA direct assay; IEA electronic annotation; IEP expression pattern; IGI genetic interaction; IMP mutant phenotype; ISO sequence orthology

Genes annotated directly (25):
- Rspo2 (R-spondin 2): acts upstream of or within, IMP (occurs in left lung rudiment epithelium) PMID:18256198; IMP (occurs in right lung rudiment epithelium) PMID:18256198
- Hoxa5 (homeobox A5): acts upstream of or within, IMP (occurs in lung) PMID:9441679
- Shh (sonic hedgehog signaling molecule): acts upstream of or within, IMP (occurs in lung) PMID:10500184; IMP PMID:9731532
- Nkx2-1 (NK2 homeobox 1): involved in, IEA
- Hmga2 (high mobility group AT-hook 2): acts upstream of or within, IMP (occurs in lung) PMID:24661562
- Dlg5 (discs large MAGUK scaffold protein 5): acts upstream of or within, IMP PMID:23466739
- Fgfr2 (fibroblast growth factor receptor 2): acts upstream of or within, IMP PMID:24058167
- Ctsz (cathepsin Z): involved in, IEP PMID:17500053
- Hhip (Hedgehog-interacting protein): acts upstream of or within, IMP PMID:12569124
- Tmem67 (transmembrane protein 67): involved in, IMP PMID:26035863
- Foxa2 (forkhead box A2): acts upstream of or within, IGI with Foxa1 (occurs in lung) PMID:15668254
- Esrp2 (epithelial splicing regulatory protein 2): acts upstream of or within, IGI with Esrp1 PMID:26371508 | involved in, IEA
- Foxf1 (forkhead box F1): acts upstream of or within, IMP (occurs in right lung) PMID:11493558
- Ctnnb1 (catenin beta 1): acts upstream of or within, IMP PMID:18231602
- Sox2 (SRY (sex determining region Y)-box 2): acts upstream of or within, IDA PMID:18374910
- Kras (Kras proto-oncogene, GTPase): acts upstream of or within, IDA PMID:24058167; IGI with Sox9 PMID:24058167
- Tbx2 (T-box 2): involved in, IGI with Tbx3 PMID:27720610
- Fgf10 (fibroblast growth factor 10): acts upstream of or within, IMP (occurs in lung) PMID:15800000; IDA (occurs in lung) PMID:16169547; IDA (occurs in left lung epithelium) PMID:16375885; IDA (occurs in right lung epithelium) PMID:16375885; 13 more
- Lama1 (laminin, alpha 1): acts upstream of or within, IMP PMID:11798066; IMP PMID:1907584
- Esrp1 (epithelial splicing regulatory protein 1): acts upstream of or within, IGI with Esrp2 PMID:26371508 | involved in, IEA
- Sox9 (SRY (sex determining region Y)-box 9): acts upstream of or within, IGI with Kras PMID:24058167; IMP PMID:24058167
- Dag1 (dystroglycan 1): acts upstream of or within, IMP (occurs in lung) PMID:11798066
- Foxa1 (forkhead box A1): acts upstream of or within, IGI with Foxa2 (occurs in lung) PMID:15668254
- Ext1 (exostosin glycosyltransferase 1): acts upstream of or within, IMP (part of lung development) PMID:28859094
- Bmp4 (bone morphogenetic protein 4): acts upstream of or within, ISO PMID:8674409 | involved in, IEA

Shown not to apply (2):
- Ctsd (cathepsin D): involved in, IMP PMID:17500053
- Ctsl (cathepsin L): involved in, IMP PMID:17500053

Further genes annotated to more specific terms (10):
Rdh10, Ctsh, Vangl2, Hhex, Spry1, Tnc, Celsr1, Yap1, Tmtc3, Spry2
